Gene set: lawn leaving behavior variant WBPhenotype:0001983
Species: Caenorhabditis elegans
Database: WormEnrichr library Phenotypes WormBase 2018
Set type: genes associated with a phenotype

Genes (16):
AC8.12, AC8.7, chn-1, daf-12, daf-9, fbxa-103, lnp-1, mes-1, npr-1, nspd-7, pho-1, plpp-1.1, R03H10.6, rpm-1, T09B4.2, ZC239.14
